NCOR2
Homo sapiens, miEAA, TransmiR Transcription factors precursor

microRNAs (53):
hsa-mir-4657, hsa-mir-146a, hsa-mir-3680-1, hsa-mir-4632, hsa-mir-151a, hsa-mir-22, hsa-mir-1236, hsa-mir-4256, hsa-mir-4448, hsa-mir-4537, hsa-mir-4538, hsa-mir-339, hsa-mir-548h-2, hsa-mir-3150a, hsa-mir-550a-1, hsa-mir-29c, hsa-mir-3183, hsa-mir-6751, hsa-mir-3150b, hsa-mir-3648-2, hsa-mir-579, hsa-mir-5010, hsa-mir-4496, hsa-mir-141, hsa-mir-3175,
hsa-mir-4513, hsa-mir-6513, hsa-mir-4802, hsa-mir-663a, hsa-mir-6746, hsa-mir-4690, hsa-mir-6847, hsa-mir-4507, hsa-mir-4506, hsa-mir-7846, hsa-mir-3652, hsa-mir-548at, hsa-mir-6738, hsa-mir-10396a, hsa-mir-12136, hsa-mir-122, hsa-mir-5571, hsa-mir-3142, hsa-mir-7109, hsa-mir-612, hsa-mir-4420, hsa-mir-548aw, hsa-mir-200c, hsa-mir-5196, hsa-mir-29b-2,
hsa-mir-4539, hsa-mir-4485, hsa-mir-6837
